EMG1 (Saccharomyces cerevisiae): relations recorded in curated interaction databases

EMG1 interacts with BMS1 (IntAct) [PMID 16429126]; ESF1 (IntAct) [PMID 16429126]; FAF1 (IntAct/BioGRID) [PMID 16762320]; GBP2 (IntAct) [PMID 16429126]; IMD2 (IntAct) [PMID 16429126]; IMP3 (IntAct) [PMID 16429126]; IMP4 (IntAct) [PMID 16429126]; KRI1 (IntAct) [PMID 16429126]; KRR1 (IntAct/BioGRID) [PMID 11805826, 12150911, 16429126]; LSP1 (IntAct/BioGRID) [PMID 11805837]; LTV1 (IntAct) [PMID 16429126]; NOB1 (IntAct) [PMID 16429126]; NOC4 (IntAct/BioGRID) [PMID 12150911, 16429126, 22431976, 28244370, 29361028]; NOP14 (IntAct/BioGRID) [PMID 11694595, 12150911, 16429126, 29054886]; NOP56 (IntAct) [PMID 16429126]; NOP58 (IntAct/BioGRID) [PMID 12150911, 16429126, 21558325]; PNO1 (IntAct) [PMID 16429126]; PWP2 (IntAct/BioGRID) [PMID 11805826, 12150911, 16429126]; RCL1 (IntAct) [PMID 16429126]; RPL27A (IntAct) [PMID 16429126]; RPL30 (IntAct) [PMID 16429126]; RPL36A (IntAct) [PMID 16429126]; RPS13 (IntAct) [PMID 16429126]; RPS17A (IntAct) [PMID 16429126]; RPS17B (IntAct) [PMID 16429126].
EMG1 interacts with RPS20 (IntAct) [PMID 16429126]; RPS3 (IntAct) [PMID 16429126]; RPS5 (IntAct) [PMID 16429126]; RRP12 (IntAct) [PMID 16429126]; RRP9 (IntAct) [PMID 16429126]; SLF1 (BioGRID) [PMID 22271760]; TIF1 (IntAct) [PMID 16429126]; TOM1 (BioGRID) [PMID 27552055]; TSR1 (IntAct) [PMID 16429126]; UTP15 (IntAct) [PMID 16429126]; UTP18 (IntAct) [PMID 16429126]; UTP20 (IntAct) [PMID 16429126]; UTP4 (IntAct/BioGRID) [PMID 16429126, 22431976]; UTP6 (IntAct/BioGRID) [PMID 12150911, 16429126].